Organism: Mus musculus
Source: Gene Ontology annotations
Aspect: biological process
Evidence codes: IBA biological aspect of ancestor; IDA direct assay; IEA electronic annotation; IEP expression pattern; IMP mutant phenotype; ISO sequence orthology; NAS non-traceable author statement

Genes annotated directly (12):
- Ap2b1 (adaptor-related protein complex 2, beta 1 subunit): involved in, IDA (occurs in glutamatergic synapse; occurs in hippocampal formation) PMID:24217640; IMP (occurs in glutamatergic synapse; occurs in hippocampal formation) PMID:24217640; NAS PMID:31671891; IEA
- Ap3m1 (adaptor-related protein complex 3, mu 1 subunit): involved in, IDA PMID:27568566; IBA
- Sh3glb2 (SH3-domain GRB2-like endophilin B2): involved in, ISO
- Rab11fip5 (RAB11 family interacting protein 5 (class I)): involved in, IDA PMID:25972173; IMP PMID:25972173
- Caly (calcyon neuron-specific vesicular protein): involved in, IDA (occurs in glutamatergic synapse; occurs in hippocampal formation) PMID:19120439; IEP (occurs in glutamatergic synapse; occurs in hippocampal formation) PMID:19120439; IMP (occurs in glutamatergic synapse; occurs in hippocampal formation) PMID:19120439
- Eps15 (EGFR pathway substrate 15): involved in, ISO; IEA
- Myo6 (myosin VI): involved in, IDA (occurs in glutamatergic synapse; occurs in hippocampal formation) PMID:15657400; IMP (occurs in glutamatergic synapse; occurs in hippocampal formation) PMID:15657400
- Ap2a1 (adaptor-related protein complex 2, alpha 1 subunit): involved in, NAS PMID:31671891
- Ap2a2 (adaptor-related protein complex 2, alpha 2 subunit): involved in, NAS PMID:31671891
- Ap2m1 (adaptor-related protein complex 2, mu 1 subunit): involved in, IDA (occurs in glutamatergic synapse; occurs in hippocampal formation) PMID:24217640; IMP (occurs in glutamatergic synapse; occurs in hippocampal formation) PMID:24217640; NAS PMID:31671891; IBA; 2 more
- Ap2s1 (adaptor-related protein complex 2, sigma 1 subunit): involved in, NAS PMID:31671891; ISO
- Tmub1 (transmembrane and ubiquitin-like domain containing 1): involved in, ISO

Complexes and other annotated entities (2):
- AP-2 Adaptor complex, alpha1 variant: involved in, NAS PMID:31671891
- AP-2 Adaptor complex, alpha2 variant: involved in, NAS PMID:31671891

GO term: postsynaptic neurotransmitter receptor internalization
A receptor-mediated endocytosis process that results in the internalization of a neurotransmitter receptor from the postsynaptic membrane endocytic zone into an endocytic vesicle.
Identifier: GO:0098884
Synonyms: postsynaptic neurotransmitter receptor endocytosis
Parent terms: is a vesicle-mediated transport in synapse; is a regulation of postsynaptic membrane neurotransmitter receptor levels; is a neurotransmitter receptor internalization; is a postsynaptic endocytosis
